positive regulation of establishment of cell polarity regulating cell shape
Homo sapiens, Gene Ontology annotations

Any process that activates or increases the frequency, rate or extent of establishment of cell polarity regulating cell shape.

Identifier: GO:2000784
Parent terms: is a positive regulation of establishment or maintenance of cell polarity regulating cell shape; is a regulation of establishment of cell polarity regulating cell shape
Regulates: positively regulates establishment of cell polarity regulating cell shape
Aspect: biological process
Evidence codes: IEA electronic annotation

Genes annotated directly (1):
- CFL1 (cofilin 1): involved in, IEA
